Set: PMC4626177 F6
Species: Homo sapiens
Database: Enrichr library PFOCR Pathways 2023
Study: PMC4626177
Set type: genes read from a pathway figure of a published paper
Resource: https://pfocr.wikipathways.org/

Genes (9):
CDH2, CLU, CTNND2, IGFBP2, KLK5, KLK7, LRP2, STAT1, TNFRSF11B
